microRNA set: NODAL
Species: Homo sapiens
Database: miEAA, miRTarBase mature

microRNAs (29):
- hsa-miR-877-3p
- hsa-miR-3194-5p
- hsa-miR-6792-3p
- hsa-miR-4469
- hsa-miR-2276-5p
- hsa-miR-4778-3p
- hsa-miR-6749-3p
- hsa-miR-6512-3p
- hsa-miR-6858-3p
- hsa-miR-642a-5p
- hsa-miR-5586-5p
- hsa-miR-4313
- hsa-miR-1236-3p
- hsa-miR-6801-3p
- hsa-miR-122-5p
- hsa-miR-6815-3p
- hsa-miR-3660
- hsa-miR-378a-5p
- hsa-miR-4438
- hsa-miR-4526
- hsa-miR-6810-3p
- hsa-miR-1200
- hsa-miR-6892-3p
- hsa-miR-3943
- hsa-miR-103a-2-5p
- hsa-miR-6720-5p
- hsa-miR-4691-5p
- hsa-miR-2277-3p
- hsa-miR-6875-3p
